ARID2 (AT-rich interaction domain 2) (part 6 of 7)
Homo sapiens, GTRD 20.06

Method: at least one ChIP-seq meta-cluster of the factor in the promoter, -1000 to +100 bp from the transcription start site

Bound genes, continued:
PLP2, PLPBP, PLPP1, PLPP2, PLPP3, PLPP4, PLPP5, PLPP6, PLPP7, PLPPR1, PLPPR2, PLPPR3, PLPPR5, PLRG1, PLS1, PLS3, PLSCR1, PLSCR3, PLSCR4, PLTP, PLXDC1, PLXDC2, PLXNA1, PLXNA2, PLXNA3,
PLXNA4, PLXNB1, PLXNB2, PLXNB3, PLXNC1, PLXND1, PM20D2, PMAIP1, PMEL, PMEPA1, PMF1, PMF1-BGLAP, PML, PMM1, PMP22, PMPCA, PMPCB, PMS1, PMS2, PMS2CL, PMS2P3, PMS2P4, PMS2P7, PMVK, PNCK,
PNISR, PNKD, PNKP, PNLIPRP1, PNMA1, PNMA2, PNMA8A, PNN, PNN-AS1, PNO1, PNP, PNPLA2, PNPLA3, PNPLA4, PNPLA6, PNPLA7, PNPLA8, PNPT1, PNRC1, PNRC1-DT, PNRC2, POC1A, POC1B-GALNT4, POC5, PODNL1,
PODXL, PODXL2, POFUT1, POFUT2, POFUT3, POFUT4, POGK, POGLUT1, POGLUT2, POGLUT3, POGZ, POLA1, POLA2, POLB, POLD1, POLD2, POLD3, POLD4, POLDIP2, POLDIP3, POLE, POLE2, POLE3, POLE4, POLG,
POLG-DT, POLG2, POLH, POLI, POLK, POLL, POLM, POLN, POLQ, POLR1A, POLR1B, POLR1C, POLR1E, POLR1F, POLR1G, POLR1H, POLR1HASP, POLR2B, POLR2C, POLR2D, POLR2E, POLR2F, POLR2F-AS1, POLR2G, POLR2H,
POLR2I, POLR2J, POLR2J2, POLR2J2-UPK3BL1, POLR2J3-UPK3BL2, POLR2J4, POLR2K, POLR2L, POLR2M, POLR3A, POLR3B, POLR3C, POLR3D, POLR3E, POLR3F, POLR3G, POLR3GL, POLR3H, POLR3K, POLRMT, POM121, POM121C, POMGNT1, POMGNT2, POMK,
POMP, POMT1, POMT2, POMZP3, PON2, POP1, POP4, POP5, POP7, POPDC1, POPDC1-AS1, POPDC3, POR, PORCN, PORCN-DT, POSTN, POT1, POTEF, POU2AF1, POU2F1, POU2F2, POU2F3, POU3F1, POU4F1, POU6F1,
POU6F2, PPA1, PPA2, PPAN, PPAN-P2RY11, PPARA, PPARD, PPARG, PPARGC1A, PPARGC1B, PPAT, PPCDC, PPCS, PPDPF, PPEF1, PPFIA1, PPFIA2, PPFIA3, PPFIA4, PPFIBP1, PPFIBP2, PPHLN1, PPIA, PPIAP30, PPIAP68,
PPIB, PPIC, PPID, PPIE, PPIEL, PPIF, PPIG, PPIH, PPIL1, PPIL2, PPIL3, PPIL4, PPIL6, PPIP5K2, PPL, PPM1A, PPM1B, PPM1D, PPM1E, PPM1F, PPM1G, PPM1H, PPM1J, PPM1K, PPM1K-DT,
PPM1L, PPM1M, PPM1N, PPME1, PPOX, PPP1CA, PPP1CB, PPP1CC, PPP1R10, PPP1R11, PPP1R12A, PPP1R12A-AS1, PPP1R12B, PPP1R12C, PPP1R13B, PPP1R13B-DT, PPP1R13L, PPP1R14A, PPP1R14B, PPP1R14B-AS1, PPP1R15A, PPP1R15B, PPP1R16A, PPP1R16B, PPP1R18,
PPP1R1A, PPP1R1C, PPP1R2, PPP1R21, PPP1R26, PPP1R26-AS1, PPP1R35, PPP1R35-AS1, PPP1R37, PPP1R3B, PPP1R3C, PPP1R3D, PPP1R3E, PPP1R3F, PPP1R42, PPP1R7, PPP1R8, PPP1R9A, PPP1R9B, PPP2CA, PPP2CB, PPP2R1A, PPP2R1B, PPP2R2A, PPP2R2B,
PPP2R2C, PPP2R2D, PPP2R3A, PPP2R3B, PPP2R3C, PPP2R5A, PPP2R5B, PPP2R5C, PPP2R5D, PPP2R5E, PPP3CA, PPP3CA-DT, PPP3CB, PPP3CB-AS1, PPP3CC, PPP3R1, PPP4C, PPP4R1, PPP4R2, PPP4R3A, PPP4R3B, PPP4R3B-DT, PPP4R4, PPP5C, PPP5D1P,
PPP6C, PPP6R1, PPP6R2, PPP6R3, PPRC1, PPT1, PPT2, PPT2-EGFL8, PPTC7, PPWD1, PQBP1, PRADC1, PRAF2, PRAG1, PRAME, PRAME-AS, PRANCR, PRAP1, PRC1, PRCC, PRCD, PRCP, PRDM1, PRDM10, PRDM10-DT,
PRDM11, PRDM15, PRDM16, PRDM16-DT, PRDM2, PRDM4, PRDM5, PRDM6-AS1, PRDM8, PRDX1, PRDX2, PRDX3, PRDX3P3, PRDX4, PRDX5, PRDX6, PREB, PRECSIT, PRELID1, PRELID2, PRELID3A, PRELID3B, PREP, PREPL, PREX1,
PREX2, PRH1, PRH1-PRR4, PRICKLE1, PRICKLE2, PRICKLE3, PRICKLE4, PRIM1, PRIM2, PRIMA1, PRIMPOL, PRKAA1, PRKAA2, PRKAB1, PRKAB1-AS1, PRKAB2, PRKACA, PRKACB, PRKAG1, PRKAG2, PRKAR1A, PRKAR1B, PRKAR2A, PRKAR2A-AS1, PRKAR2B,
PRKCA, PRKCB, PRKCD, PRKCE, PRKCG, PRKCH, PRKCI, PRKCQ, PRKCQ-AS1, PRKCSH, PRKCZ, PRKCZ-DT, PRKD1, PRKD2, PRKD3, PRKD3-DT, PRKDC, PRKG1-AS1, PRKG2, PRKN, PRKRA, PRKRIP1, PRKX, PRLHR, PRLR,
PRM3, PRMT1, PRMT2, PRMT2IP, PRMT3, PRMT5, PRMT5-DT, PRMT6, PRMT7, PRMT8, PRMT9, PRND, PRNP, PRO1804, PROB1, PROCA1, PROCR, PRODHLP, PROK2, PROKR1, PROM1, PRORP, PRORSD1P, PROS1, PROSER1,
PROSER2, PROSER2-AS1, PROSER3, PROX1, PROX1-AS1, PRP4K, PRPF18, PRPF19, PRPF3, PRPF31, PRPF38A, PRPF38B, PRPF39, PRPF39-DT, PRPF4, PRPF40A, PRPF40B, PRPF6, PRPF8, PRPH, PRPS1, PRPS2, PRPSAP1, PRPSAP2, PRR11,
PRR12, PRR13, PRR14, PRR14L, PRR15, PRR15L, PRR16, PRR18, PRR19, PRR25, PRR29, PRR29-AS1, PRR3, PRR36, PRR4, PRR5, PRR5-ARHGAP8, PRR5L, PRR7, PRRC1, PRRC2A, PRRC2B, PRRC2C, PRRG1, PRRG2,
PRRG4, PRRT1, PRRT1B, PRRT2, PRRT3, PRRT3-AS1, PRRT4, PRSS12, PRSS16, PRSS22, PRSS23, PRSS27, PRSS30P, PRSS33, PRSS36, PRSS56, PRSS8, PRTFDC1, PRTG, PRUNE1, PRUNE2, PRXL2A, PRXL2B, PRXL2C, PSAP,
PSAT1, PSCA, PSD, PSD2, PSD3, PSD4, PSEN1, PSEN2, PSENEN, PSG4, PSIP1, PSKH1, PSMA1, PSMA2, PSMA3, PSMA3-AS1, PSMA4, PSMA5, PSMA6, PSMA7, PSMB1, PSMB10, PSMB2, PSMB3, PSMB4,
PSMB5, PSMB6, PSMB7, PSMB8, PSMB9, PSMC1, PSMC2, PSMC3, PSMC3IP, PSMC4, PSMC5, PSMC6, PSMD1, PSMD10, PSMD11, PSMD12, PSMD13, PSMD14, PSMD14-DT, PSMD2, PSMD3, PSMD4, PSMD5, PSMD6, PSMD6-AS1,
PSMD7, PSMD7-DT, PSMD8, PSMD9, PSME1, PSME2, PSME2P3, PSME3, PSME3IP1, PSME4, PSMF1, PSMG1, PSMG2, PSMG3, PSMG3-AS1, PSMG4, PSORS1C1, PSPC1, PSPH, PSPN, PSRC1, PSTK, PSTPIP1, PSTPIP2, PTAR1,
PTBP1, PTBP2, PTBP3, PTCD1, PTCD2, PTCD3, PTCH1, PTCH2, PTCHD4, PTDSS1, PTDSS2, PTEN, PTENP1, PTENP1-AS, PTER, PTGER1, PTGER2, PTGER3, PTGER4, PTGES, PTGES2, PTGES2-DT, PTGES3, PTGES3L, PTGES3L-AARSD1,
PTGFR, PTGFRN, PTGIS, PTGR1, PTGR2, PTGR3, PTGS2, PTH1R, PTH2R, PTHLH, PTK2, PTK2B, PTK6, PTK7, PTMA, PTMS, PTOV1, PTOV1-AS1, PTP4A1, PTP4A2, PTP4A3, PTPA, PTPDC1, PTPMT1, PTPN1,
PTPN11, PTPN12, PTPN13, PTPN14, PTPN18, PTPN2, PTPN20, PTPN21, PTPN23, PTPN23-DT, PTPN3, PTPN4, PTPN5, PTPN6, PTPN9, PTPRA, PTPRB, PTPRD, PTPRD-AS1, PTPRD-DT, PTPRE, PTPRF, PTPRG, PTPRG-AS1, PTPRH,
PTPRJ, PTPRK, PTPRM, PTPRN, PTPRN2, PTPRO, PTPRQ, PTPRR, PTPRS, PTPRU, PTPRZ1, PTRH1, PTRH2, PTRHD1, PTS, PTTG1, PTTG1IP, PUDP, PUF60, PUM1, PUM2, PUM3, PURA, PURB, PURG,
PURPL, PUS1, PUS10, PUS3, PUS7, PUS7L, PUSL1, PVR, PVT1, PWP1, PWP2, PWWP2A, PWWP2B, PWWP3A, PXDC1, PXDN, PXK, PXMP2, PXMP4, PXN, PXN-AS1, PXT1, PXYLP1, PYCARD, PYCARD-AS1,
PYCR1, PYCR2, PYCR3, PYGB, PYGL, PYGM, PYGO1, PYGO2, PYM1, PYROXD1, PYROXD2, PYURF, QARS1, QDPR, QKI, QNG1, QPCTL, QPRT, QRFP, QRFPR, QRICH1, QRSL1, QSER1, QSOX1, QSOX2,
QTGAL, QTMAN, QTMAN-AS1, QTRT1, QTRT2, R3HCC1, R3HCC1L, R3HDM1, R3HDM2, R3HDM2-DT, R3HDM4, RAB10, RAB11A, RAB11B, RAB11B-AS1, RAB11FIP1, RAB11FIP2, RAB11FIP3, RAB11FIP4, RAB11FIP5, RAB12, RAB13, RAB14, RAB15, RAB18,
RAB1A, RAB1B, RAB20, RAB21, RAB22A, RAB23, RAB24, RAB26, RAB27A, RAB27B, RAB28, RAB29, RAB2A, RAB2B, RAB30, RAB30-DT, RAB31, RAB32, RAB33B, RAB33B-AS1, RAB34, RAB35, RAB35-AS1, RAB36, RAB37,
RAB39A, RAB39B, RAB3A, RAB3B, RAB3C, RAB3D, RAB3GAP1, RAB3GAP2, RAB3IL1, RAB3IP, RAB3IP-DT, RAB40B, RAB40C, RAB43, RAB4A, RAB4A-AS1, RAB4B, RAB5A, RAB5B, RAB5C, RAB5IF, RAB6A, RAB6B, RAB6D, RAB7A,
RAB8A, RAB8B, RAB9A, RABAC1, RABEP1, RABEP2, RABEPK, RABGAP1, RABGAP1L, RABGAP1L-DT, RABGEF1, RABGEF1P1, RABGGTA, RABGGTB, RABIF, RABL2A, RABL2B, RABL3, RABL6, RAC1, RAC3, RACGAP1, RACK1, RAD1, RAD17,
RAD18, RAD21, RAD21-AS1, RAD21L1, RAD23A, RAD23B, RAD50, RAD51, RAD51-AS1, RAD51AP1, RAD51AP2, RAD51B, RAD51C, RAD51D, RAD52, RAD54B, RAD54L, RAD9A, RAD9B, RADIL, RADX, RAE1, RAET1E-AS1, RAET1G, RAET1K,
RAF1, RAG1, RAG2, RAI1, RAI14, RAI2, RALA, RALB, RALBP1, RALGAPA1, RALGAPA1P1, RALGAPA2, RALGAPB, RALGDS, RALGPS1, RALGPS2, RALY, RALYL, RAMAC, RAN, RANBP1, RANBP10, RANBP17, RANBP2, RANBP3,
RANBP3-DT, RANBP3L, RANBP6, RANBP9, RANGAP1, RANGRF, RAP1A, RAP1B, RAP1GAP, RAP1GAP2, RAP1GAP2-AS1, RAP1GDS1, RAP2A, RAP2B, RAP2C, RAP2C-AS1, RAPGEF1, RAPGEF2, RAPGEF3, RAPGEF4, RAPGEF5, RAPGEF6, RAPGEFL1, RAPH1, RARA,
RARA-AS1, RARB, RARG, RARRES1, RARRES2P6, RARS1, RARS2, RASA1, RASA2, RASA3, RASA4, RASA4B, RASAL1, RASAL2, RASAL2-AS1, RASD1, RASD2, RASEF, RASGEF1B, RASGEF1C, RASGRF1, RASGRF2, RASGRP1, RASGRP2, RASGRP3,
RASIP1, RASL10B, RASL11A, RASL11B, RASSF1, RASSF1-AS1, RASSF2, RASSF3, RASSF3-AS1, RASSF4, RASSF5, RASSF7, RASSF8, RASSF8-AS1, RASSF9, RAVER1, RAVER2, RAX, RB1, RB1-DT, RB1CC1, RBAK, RBAK-RBAKDN, RBAKDN, RBBP4,
RBBP5, RBBP6, RBBP7, RBBP8, RBBP8-AS1, RBBP8NL, RBBP9, RBCK1, RBFA, RBFOX2, RBFOX3, RBIS, RBKS, RBL1, RBL2, RBM10, RBM11, RBM12, RBM12B, RBM12B-AS1, RBM12B-DT, RBM14, RBM14-RBM4, RBM15, RBM15-AS1,
RBM15B, RBM17, RBM18, RBM19, RBM20, RBM22, RBM23, RBM24, RBM25, RBM26, RBM26-AS1, RBM27, RBM27-POU4F3, RBM28, RBM3, RBM33, RBM33-DT, RBM34, RBM38, RBM39, RBM4, RBM41, RBM42, RBM43, RBM45,
RBM47, RBM48, RBM4B, RBM5, RBM6, RBM7, RBM8A, RBMS1, RBMS2, RBMS3, RBMS3-AS3, RBMX, RBMX2, RBMX2P1, RBMXL1, RBP2, RBP5, RBPJ, RBPMS, RBPMS-AS1, RBPMS2, RBSN, RBX1, RC3H1, RC3H1-DT,
RC3H2, RCAN1, RCAN2, RCAN2-DT, RCAN3, RCBTB1, RCBTB2, RCC1, RCC1L, RCC2, RCC2-AS1, RCCD1, RCE1, RCHY1, RCL1, RCN1, RCN2, RCOR1, RCOR2, RCOR3, RDH10, RDH10-AS1, RDH11, RDH13, RDH14,
RDH5, RDM1, RDM1P5, RDX, REC8, RECK, RECQL, RECQL4, RECQL5, REEP1, REEP2, REEP3, REEP4, REEP5, REEP6, REG4, REL, REL-DT, RELA, RELB, RELCH, RELL1, RELL2, RELN, RELT,
REM2, REPIN1, REPIN1-AS1, REPS1, REPS2, RER1, RERE, RERG, RESF1, RESP18, REST, RET, RETREG1, RETREG2, RETREG3, RETSAT, REV1, REV3L, REX1BD, REXO1, REXO2, REXO4, REXO5, RF02164, RFC1,
RFC2, RFC3, RFC4, RFC5, RFESD, RFFL, RFK, RFNG, RFPL2, RFT1, RFTN1, RFWD3, RFX1, RFX2, RFX3, RFX5, RFX5-AS1, RFX6, RFX7, RFXANK, RFXAP, RGCC, RGL1, RGL2, RGL4,
RGMA, RGMB, RGMB-AS1, RGN, RGP1, RGS10, RGS12, RGS14, RGS16, RGS17, RGS19, RGS2, RGS20, RGS3, RGS4, RGS5, RGS6, RGS7, RGS7BP, RGS9, RGS9BP, RHBDD1, RHBDD2, RHBDD3, RHBDF1,
RHBDF2, RHBDL1, RHBDL2, RHBDL3, RHCE, RHEB, RHEBL1, RHNO1, RHOA, RHOB, RHOBTB1, RHOBTB2, RHOBTB2-AS1, RHOBTB3, RHOC, RHOF, RHOG, RHOQ, RHOT1, RHOT2, RHOU, RHOV, RHPN1, RHPN1-AS1, RHPN2,
RIBC1, RIBC2, RIC1, RIC3, RIC3-DT, RIC8A, RIC8B, RICTOR, RIDA, RIF1, RIGI, RILP, RILPL1, RILPL2, RIMBP3, RIMKLA, RIMKLB, RIMOC1, RIMS1, RIMS2, RIMS3, RIMS4, RIN1, RIN2, RIN3,
RING1, RINL, RINT1, RIOK1, RIOK2, RIOK3, RIOX1, RIOX2, RIPK1, RIPK2, RIPK4, RIPOR1, RIPOR2, RIPOR3, RIPOR3-AS1, RIT1, RITA1, RLF, RLIG1, RLIM, RMC1, RMDN1, RMDN2, RMDN3, RMI1,
RMI2, RMND1, RMND5B, RMP24, RMP64, RMRP, RN7SK, RN7SKP11, RN7SKP114, RN7SKP152, RN7SKP175, RN7SKP210, RN7SKP64, RN7SKP80, RN7SKP92, RN7SL1, RN7SL108P, RN7SL15P, RN7SL160P, RN7SL181P, RN7SL2, RN7SL211P, RN7SL265P, RN7SL3, RN7SL326P,
RN7SL346P, RN7SL356P, RN7SL368P, RN7SL391P, RN7SL429P, RN7SL444P, RN7SL472P, RN7SL473P, RN7SL521P, RN7SL525P, RN7SL566P, RN7SL600P, RN7SL653P, RN7SL657P, RN7SL681P, RN7SL736P, RN7SL784P, RN7SL81P, RN7SL832P, RNA5S11, RNA5S12, RNA5S17, RNA5S6, RNA5SP115, RNA5SP146,
RNA5SP152, RNA5SP155, RNA5SP160, RNA5SP18, RNA5SP21, RNA5SP222, RNA5SP278, RNA5SP282, RNA5SP283, RNA5SP30, RNA5SP362, RNA5SP364, RNA5SP383, RNA5SP393, RNA5SP44, RNA5SP440, RNA5SP445, RNA5SP478, RNA5SP53, RNA5SP60, RNA5SP67, RNA5SP74, RNASE11, RNASE4, RNASEH1,
RNASEH1-DT, RNASEH2A, RNASEH2B, RNASEH2C, RNASEK, RNASEK-C17orf49, RNASET2, RND1, RND2, RND3, RNF10, RNF103, RNF103-CHMP3, RNF11, RNF111, RNF113A, RNF114, RNF115, RNF121, RNF122, RNF123, RNF126, RNF13, RNF130, RNF135,
RNF138, RNF138P2, RNF139, RNF139-DT, RNF14, RNF141, RNF144A, RNF144B, RNF145, RNF146, RNF149, RNF150, RNF151, RNF152, RNF157, RNF157-AS1, RNF166, RNF167, RNF168, RNF169, RNF170, RNF180, RNF181, RNF182, RNF185,
RNF187, RNF19A, RNF19B, RNF2, RNF20, RNF207, RNF213, RNF213-AS1, RNF214, RNF215, RNF216, RNF216P1, RNF217, RNF217-AS1, RNF220, RNF223, RNF225, RNF227, RNF24, RNF25, RNF26, RNF31, RNF32, RNF32-DT, RNF34,
RNF38, RNF4, RNF40, RNF41, RNF43, RNF44, RNF5, RNF6, RNF7, RNF8, RNFT1, RNFT1-DT, RNFT2, RNGTT, RNH1, RNLS, RNMT, RNPC3, RNPC3-DT, RNPEP, RNPEPL1, RNPS1, RNU1-1, RNU1-124P, RNU1-2,
RNU1-38P, RNU1-5P, RNU1-6P, RNU1-93P, RNU12, RNU2-17P, RNU2-19P, RNU2-2, RNU2-37P, RNU2-4P, RNU2-63P, RNU2-8P, RNU4-1, RNU4-10P, RNU4-2, RNU4-41P, RNU4ATAC, RNU4ATAC16P, RNU5A-1, RNU5B-1, RNU5D-1, RNU5E-1, RNU5E-10P, RNU5E-4P, RNU5F-1,
RNU6-1, RNU6-1008P, RNU6-1013P, RNU6-1016P, RNU6-1048P, RNU6-1105P, RNU6-1128P, RNU6-1143P, RNU6-1247P, RNU6-1251P, RNU6-126P, RNU6-1286P, RNU6-1304P, RNU6-1309P, RNU6-1326P, RNU6-189P, RNU6-197P, RNU6-2, RNU6-203P, RNU6-263P, RNU6-287P, RNU6-387P, RNU6-430P, RNU6-431P, RNU6-433P,
RNU6-450P, RNU6-481P, RNU6-490P, RNU6-513P, RNU6-563P, RNU6-564P, RNU6-57P, RNU6-620P, RNU6-693P, RNU6-7, RNU6-740P, RNU6-8, RNU6-800P, RNU6-813P, RNU6-856P, RNU6-869P, RNU6-9, RNU6-925P, RNU6-92P, RNU6-993P, RNU6ATAC, RNU6ATAC18P, RNU6ATAC32P, RNU7-1, RNU7-113P,
RNU7-160P, RNU7-169P, RNU7-195P, RNU7-27P, RNU7-54P, RNU7-6P, RNVU1-14, RNVU1-15, RNVU1-18, RNVU1-19, RNVU1-2, RNVU1-21, RNVU1-22, RNVU1-24, RNVU1-26, RNVU1-27, RNVU1-28, RNVU1-2A, RNVU1-3, RNVU1-31, RNVU1-34, RNVU1-4, RNVU1-7, RNY1, RNY3,
RNY4, RNY4P27, RNY4P37, RO60, ROBO1, ROBO2, ROBO3, ROBO4, ROCK1, ROCK1P1, ROCK2, ROGDI, ROM1, ROMO1, ROPN1L, ROR1, ROR1-AS1, ROR2, RORA, RORA-AS1, ROSSALIND, RP1, RP2, RP9, RP9P,
RPA1, RPA2, RPA3, RPAIN, RPAP1, RPAP2, RPAP3, RPE, RPF1, RPF2, RPGR, RPGRIP1L, RPH3A, RPH3AL, RPIA, RPL10, RPL10A, RPL10AP6, RPL10P12, RPL10P15, RPL11, RPL12, RPL12P37, RPL13, RPL13A,
RPL13P5, RPL14, RPL14P1, RPL15, RPL15P4, RPL17, RPL17-C18orf32, RPL18, RPL18A, RPL19, RPL19P9, RPL21, RPL21P116, RPL21P122, RPL21P18, RPL21P23, RPL21P29, RPL21P50, RPL22, RPL22L1, RPL22P3, RPL23, RPL23A, RPL23AP15, RPL23AP21,
RPL23AP5, RPL23AP7, RPL23AP79, RPL23AP82, RPL24, RPL26, RPL26L1, RPL26L1-AS1, RPL26P32, RPL27, RPL27A, RPL28, RPL29, RPL3, RPL30, RPL31, RPL31P24, RPL31P36, RPL31P4, RPL31P52, RPL32, RPL32P3, RPL32P32, RPL34, RPL34-DT,
RPL34P5, RPL35, RPL35A, RPL36, RPL36A, RPL36A-HNRNPH2, RPL36AL, RPL36AP21, RPL37, RPL37A, RPL37A-DT, RPL38, RPL39, RPL39L, RPL39P28, RPL3L, RPL4, RPL41, RPL5, RPL5P24, RPL6, RPL6P27, RPL7, RPL7A, RPL7AP47,
RPL7AP6, RPL7L1, RPL7P17, RPL7P19, RPL7P30, RPL8, RPL8P5, RPL9, RPL9P12, RPL9P32, RPLP0, RPLP0P12, RPLP0P6, RPLP1, RPLP2, RPN1, RPN2, RPP14, RPP21, RPP25, RPP25L, RPP30, RPP38, RPP38-DT, RPP40,
RPPH1, RPRD1B, RPRD2, RPRM, RPRML, RPS10, RPS10-NUDT3, RPS10P22, RPS11, RPS12, RPS13, RPS13P2, RPS14, RPS15, RPS15A, RPS15AP11, RPS15AP29, RPS16, RPS17, RPS18, RPS18P12, RPS19, RPS19BP1, RPS2, RPS20,
RPS20P28, RPS20P29, RPS21, RPS21-DT, RPS23, RPS23P3, RPS23P8, RPS24, RPS25, RPS26, RPS27, RPS27A, RPS27AP16, RPS27L, RPS27P30, RPS28, RPS29, RPS3, RPS3A, RPS3AP3, RPS4X, RPS4XP16, RPS4Y1, RPS4Y1P1, RPS5,
RPS5P2, RPS6, RPS6KA1, RPS6KA2, RPS6KA3, RPS6KA4, RPS6KA5, RPS6KA6, RPS6KB1, RPS6KB2, RPS6KC1, RPS6KL1, RPS6P25, RPS7, RPS7P1, RPS8, RPS8P8, RPS9, RPSA, RPSAP31, RPSAP52, RPTOR, RPUSD1, RPUSD2, RPUSD3,
RPUSD4, RRAD, RRAGA, RRAGB, RRAGC, RRAGC-DT, RRAGD, RRAS, RRAS2, RRBP1, RREB1, RRM1, RRM2, RRM2B, RRM2P2, RRN3, RRN3P1, RRP1, RRP12, RRP15, RRP1B, RRP36, RRP7A, RRP7BP, RRP8,
RRP9, RRS1, RRS1-DT, RSAD1, RSAD2, RSBN1, RSBN1L, RSF1, RSL1D1, RSL24D1, RSPH1, RSPH1-DT, RSPH10B, RSPH14, RSPH3, RSPH4A, RSPH6A, RSPH9, RSPO1, RSPO2, RSPO3, RSPO4, RSPRY1, RSRC1, RSRC2,
RSRP1, RSU1, RTCA, RTCB, RTEL1, RTEL1-TNFRSF6B, RTF1, RTF2, RTKN, RTKN2, RTL10, RTL5, RTL6, RTL8A, RTL8C, RTL9, RTN1, RTN2, RTN3, RTN4, RTN4IP1, RTN4R, RTN4RL1, RTN4RL2, RTRAF,
RTTN, RUBCN, RUBCNL, RUFY1, RUFY1-AS1, RUFY2, RUFY3, RUMY1, RUMY2, RUNDC1, RUNDC3A, RUNDC3B, RUNX1T1, RUNX2, RUNX3, RUSC1, RUSC1-AS1, RUSC2, RUSF1, RUSF1-DT, RUVBL1, RUVBL1-AS1, RUVBL2, RWDD1, RWDD2A,
RWDD2B, RWDD3, RWDD3-DT, RWDD4, RXFP3, RXRA, RXRB, RXYLT1, RYK, RYR2, RYR3, S100A1, S100A10, S100A11, S100A13, S100A14, S100A16, S100A2, S100A3, S100A4, S100P, S100PBP, S1PR1, S1PR2, S1PR3,
S1PR5, SAA4, SAAL1, SAC3D1, SACK1A, SACK1B, SACK1D, SACK1E, SACK1G, SACM1L, SACS, SAE1, SAFB, SAFB2, SALL1, SALL2, SALL4, SAMD10, SAMD11, SAMD12, SAMD13, SAMD15, SAMD3, SAMD4A, SAMD4B,
SAMD5, SAMD8, SAMHD1, SAMM50, SAMMSON, SAMTOR, SANBR, SAP130, SAP18, SAP25, SAP30, SAP30-DT, SAP30BP, SAP30BP-AS1, SAP30L, SAP30L-AS1, SAPCD2, SAR1A, SAR1B, SARAF, SARM1, SARNP, SARS1, SARS2, SART1,
SART3, SASH1, SASS6, SAT1, SAT1-DT, SAT2, SATB1, SATB2, SATB2-AS1, SAV1, SAXO1, SAXO2, SAXO3, SAXO4, SAXO5, SAXO6, SAYSD1, SBDS, SBDSP1, SBF1, SBF2, SBF2-AS1, SBK1, SBK2, SBNO1,
SBNO1-AS1, SBNO2, SC5D, SCAANT1, SCAF1, SCAF11, SCAF4, SCAF8, SCAI, SCAMP1, SCAMP1-AS1, SCAMP2, SCAMP3, SCAMP4, SCAMP5, SCAND1, SCAND3, SCAND3-AS1, SCAP, SCAPER, SCARA3, SCARB1, SCARB2, SCARF1, SCARF2,
SCARNA11, SCARNA13, SCARNA16, SCARNA17, SCARNA2, SCAT2, SCAT8, SCD, SCD5, SCFD1, SCFD2, SCG2, SCG3, SCGB1D2, SCGN, SCHIP1, SCIN, SCLT1, SCLY, SCMH1, SCMH1-DT, SCML1, SCML2, SCN1B, SCN2A,
SCN3B, SCN4B, SCN5A, SCN8A, SCN9A, SCNN1A, SCNN1B, SCNN1G, SCO1, SCO2, SCOC, SCP2, SCPEP1, SCPPPQ1, SCRIB, SCRN1, SCRN2, SCRN3, SCRT1, SCTR-AS1, SCUBE1, SCX, SCYL1, SCYL2, SCYL3,
SDAD1, SDAD1P1, SDC1, SDC2, SDC3, SDC4, SDCBP, SDCBP2, SDCBP2-AS1, SDCCAG8, SDE2, SDF2, SDF2L1, SDF4, SDHA, SDHAF1, SDHAF2, SDHAF3, SDHAF4, SDHAP1, SDHAP2, SDHAP3, SDHAP4, SDHB, SDHC,
SDHD, SDK1, SDK2, SDR39U1, SDSL, SEC11A, SEC11C, SEC13, SEC14L1, SEC14L2, SEC14L5, SEC16A, SEC1P, SEC22A, SEC22B, SEC22C, SEC23A, SEC23A-AS1, SEC23B, SEC23IP, SEC24A, SEC24B, SEC24B-AS1, SEC24C, SEC24D,
SEC31A, SEC31B, SEC61A1, SEC61A2, SEC61B, SEC61G, SEC61G-DT, SEC62, SEC63, SECISBP2, SECISBP2L, SECTM1, SEH1L, SEL1L, SEL1L2, SEL1L3, SELENOF, SELENOH, SELENOI, SELENOK, SELENOM, SELENON, SELENOO, SELENOOLP, SELENOP,
SELENOS, SELENOT, SELENOW, SELPLG, SEM1, SEMA3A, SEMA3B, SEMA3C, SEMA3D, SEMA3E, SEMA3F, SEMA3G, SEMA4A, SEMA4B, SEMA4C, SEMA4D, SEMA4F, SEMA4G, SEMA5A, SEMA5B, SEMA6A, SEMA6B, SEMA6C, SEMA6D, SEMA7A,
SENP1, SENP2, SENP3, SENP5, SENP6, SENP7, SENP8, SEPHS1, SEPSECS, SEPTIN1, SEPTIN10, SEPTIN11, SEPTIN12, SEPTIN2, SEPTIN3, SEPTIN4, SEPTIN4-AS1, SEPTIN5, SEPTIN6, SEPTIN7, SEPTIN7-DT, SEPTIN7P13, SEPTIN7P2, SEPTIN7P8, SEPTIN7P9,
SEPTIN8, SEPTIN9, SEPTIN9-DT, SERAC1, SERBP1, SERF2, SERGEF, SERHL2, SERINC1, SERINC2, SERINC3, SERINC4, SERINC5, SERP1, SERP2, SERPINA10, SERPINA11, SERPINA3, SERPINA6, SERPINB1, SERPINB6, SERPINB8, SERPINB9, SERPINE1, SERPINE2,
SERPINF1, SERPINH1, SERPINI1, SERTAD1, SERTAD2, SERTAD3, SERTAD3-AS1, SERTAD4, SESN1, SESN2, SESN3, SESTD1, SET, SETBP1, SETBP1-DT, SETD1A, SETD1B, SETD2, SETD3, SETD4, SETD5, SETD6, SETD9, SETDB1, SETDB2,
SETMAR, SETX, SEZ6, SEZ6L, SEZ6L2, SF1, SF3A1, SF3A2, SF3A3, SF3B1, SF3B2, SF3B3, SF3B4, SF3B5, SF3B6, SFI1, SFMBT1, SFMBT2, SFPQ, SFR1, SFRP1, SFSWAP, SFT2D1, SFT2D2, SFT2D3,
SFTA1P, SFTPC, SFXN1, SFXN2, SFXN4, SFXN5, SGCB, SGCE, SGK1, SGK3, SGMS1, SGMS2, SGO1, SGO2, SGPL1, SGPP1, SGSH, SGSM1, SGSM2, SGSM3, SGTA, SGTB, SH2B1, SH2B2, SH2B3,
SH2D1A, SH2D3A, SH2D3C, SH2D5, SH2D6, SH2D7, SH3BGR, SH3BGRL, SH3BGRL2, SH3BGRL3, SH3BP1, SH3BP2, SH3BP4, SH3BP5, SH3BP5-AS1, SH3BP5L, SH3D19, SH3GL1, SH3GL2, SH3GL3, SH3GLB1, SH3GLB2, SH3KBP1, SH3PXD2A, SH3PXD2B,
SH3RF1, SH3RF2, SH3RF3, SH3TC1, SH3YL1, SHANK1, SHANK2, SHARPIN, SHB, SHBG, SHC1, SHC2, SHC4, SHCBP1, SHCBP1L, SHD, SHF, SHFL, SHH, SHISA2, SHISA3, SHISA4, SHISA5, SHISA8, SHISA9,
SHISAL2B, SHKBP1, SHLD1, SHLD2, SHLD2P1, SHLD3, SHMT1, SHMT2, SHOC2, SHOX2, SHPK, SHPRH, SHQ1, SHROOM1, SHROOM2, SHROOM3, SIAE, SIAH1, SIAH2, SIDT1, SIDT2, SIGIRR, SIGMAR1, SIK2, SIK3,
SIKE1, SIL1, SIM2, SIMC1, SIN3A, SIN3B, SINHCAF, SIPA1, SIPA1L1, SIPA1L1-AS1, SIPA1L3, SIRAL1, SIRAL2, SIRPA, SIRT1, SIRT2, SIRT3, SIRT4, SIRT5, SIRT6, SIRT7, SIVA1, SIX1, SIX4, SIX5,
SIX6, SKA1, SKA2, SKA3, SKAP2, SKI, SKIC2, SKIC3, SKIC8, SKIDA1, SKIL, SKOR1, SKOR2, SKP1, SKP2, SLAIN1, SLAIN2, SLBP, SLC10A3, SLC10A7, SLC11A2, SLC12A1, SLC12A2, SLC12A2-DT, SLC12A4,
SLC12A5, SLC12A5-AS1, SLC12A6, SLC12A7, SLC12A8, SLC12A9, SLC12A9-AS1, SLC13A3, SLC15A3, SLC15A4, SLC15A5, SLC16A1, SLC16A10, SLC16A12, SLC16A13, SLC16A14, SLC16A2, SLC16A3, SLC16A5, SLC16A6, SLC16A7, SLC16A9, SLC17A5, SLC17A6, SLC17A7,
SLC17A9, SLC18A3, SLC18B1, SLC19A1, SLC19A2, SLC19A3, SLC1A1, SLC1A2, SLC1A3, SLC1A4, SLC1A5, SLC1A6, SLC20A1, SLC20A2, SLC22A11, SLC22A15, SLC22A17, SLC22A23, SLC22A31, SLC22A4, SLC22A5, SLC23A2, SLC24A1, SLC24A3, SLC24A4,
SLC25A1, SLC25A10, SLC25A11, SLC25A12, SLC25A13, SLC25A14, SLC25A15, SLC25A16, SLC25A17, SLC25A18, SLC25A19, SLC25A20, SLC25A21, SLC25A22, SLC25A23, SLC25A24, SLC25A25, SLC25A26, SLC25A27, SLC25A28, SLC25A29, SLC25A3, SLC25A30, SLC25A32, SLC25A33,
SLC25A34, SLC25A35, SLC25A36, SLC25A37, SLC25A38, SLC25A39, SLC25A4, SLC25A40, SLC25A42, SLC25A43, SLC25A44, SLC25A45, SLC25A46, SLC25A48, SLC25A5, SLC25A5-AS1, SLC25A51, SLC25A53, SLC25A6, SLC26A1, SLC26A11, SLC26A2, SLC26A6, SLC26A9, SLC27A1,
SLC27A2, SLC27A4, SLC27A5, SLC27A6, SLC28A2-AS1, SLC29A1, SLC29A2, SLC29A3, SLC29A4, SLC2A1, SLC2A1-DT, SLC2A10, SLC2A11, SLC2A12, SLC2A13, SLC2A3, SLC2A4, SLC2A4RG, SLC2A6, SLC2A8, SLC2A9, SLC30A1, SLC30A3, SLC30A4, SLC30A5,
SLC30A6, SLC30A6-DT, SLC30A7, SLC30A9, SLC31A1, SLC31A2, SLC32A1, SLC33A1, SLC33A2, SLC34A3, SLC35A1, SLC35A2, SLC35A3, SLC35A4, SLC35A5, SLC35B1, SLC35B2, SLC35B3, SLC35B4, SLC35C1, SLC35D1, SLC35D2, SLC35D3, SLC35D4, SLC35E1,
SLC35E2B, SLC35E3, SLC35E4, SLC35F1, SLC35F2, SLC35F3, SLC35F4, SLC35F5, SLC35F6, SLC35G1, SLC35G5, SLC35H1, SLC36A1, SLC36A4, SLC37A1, SLC37A2, SLC37A3, SLC37A4, SLC38A1, SLC38A10, SLC38A11, SLC38A12, SLC38A2, SLC38A2-AS1, SLC38A4-AS1,
SLC38A5, SLC38A6, SLC38A7, SLC38A9, SLC39A1, SLC39A10, SLC39A11, SLC39A13, SLC39A13-AS1, SLC39A14, SLC39A3, SLC39A4, SLC39A6, SLC39A7, SLC39A8, SLC39A9, SLC3A2, SLC41A1, SLC41A2, SLC41A3, SLC41A3-AS1, SLC43A1, SLC43A2, SLC44A1, SLC44A2,
SLC44A3, SLC44A3-AS1, SLC44A4, SLC45A3, SLC45A4, SLC46A1, SLC46A3, SLC47A1, SLC48A1, SLC49A3, SLC49A4, SLC4A11, SLC4A1AP, SLC4A2, SLC4A3, SLC4A4, SLC4A5, SLC4A7, SLC4A8, SLC4A8-AS1, SLC50A1, SLC51A, SLC51B, SLC52A2, SLC5A2,
SLC5A3, SLC5A4-AS1, SLC5A5, SLC5A6, SLC5A9, SLC60A1, SLC60A2, SLC60A2-DT, SLC61A1, SLC66A1, SLC66A2, SLC66A3, SLC67A1, SLC67A1-AS, SLC67A2, SLC68A1, SLC6A10P, SLC6A11, SLC6A12, SLC6A12-AS1, SLC6A15, SLC6A17, SLC6A2, SLC6A20, SLC6A6,
SLC6A8, SLC6A9, SLC71A1, SLC71A2, SLC71A3P, SLC75A1, SLC7A1, SLC7A11, SLC7A11-AS1, SLC7A2, SLC7A5, SLC7A5P1, SLC7A6, SLC7A6OS, SLC7A7, SLC7A8, SLC8A1, SLC8A2, SLC8B1, SLC9A1, SLC9A2, SLC9A3-OT1, SLC9A5, SLC9A6, SLC9A7,
SLC9A8, SLC9B1, SLC9B2, SLC9D1, SLCO2A1, SLCO2B1, SLCO3A1, SLCO4A1, SLCO4A1-AS1, SLCO4C1, SLCO5A1, SLCO5A1-AS1, SLF1, SLF2, SLFN11, SLFN12, SLFN5, SLFNL1, SLIRP, SLIRP-OT1, SLIT3, SLITRK2, SLITRK4, SLITRK5, SLK,
SLMAP, SLTM, SLU7, SLX4, SLX4IP, SLX9, SMAD1, SMAD2, SMAD3, SMAD3-AS1, SMAD4, SMAD5, SMAD6, SMAD7, SMAD9, SMAGP, SMAP1, SMAP2, SMARCA1, SMARCA2, SMARCA4, SMARCA5, SMARCAD1, SMARCAD1-DT, SMARCAL1,
SMARCB1, SMARCC1, SMARCC2, SMARCD1, SMARCD2, SMARCD3, SMARCE1, SMBD1P, SMC1A, SMC1B, SMC2, SMC3, SMC4, SMC5, SMC6, SMCHD1, SMCO4, SMCR8, SMDT1, SMG1, SMG1P1, SMG1P3, SMG1P5, SMG5, SMG6,
SMG7, SMG7-AS1, SMG8, SMG9, SMIM1, SMIM10L1, SMIM10L2A, SMIM10L2B, SMIM12, SMIM13, SMIM14, SMIM14-DT, SMIM15, SMIM19, SMIM2-AS1, SMIM20, SMIM26, SMIM29, SMIM29-AS1, SMIM30, SMIM47, SMIM5, SMIM7, SMKR1, SMNDC1,
SMO, SMOC2, SMOX, SMPD1, SMPD2, SMPD3, SMPD4, SMPD4BP, SMPDL3A, SMPX, SMS, SMTN, SMTNL2, SMU1, SMUG1, SMURF1, SMURF2, SMYD2, SMYD3, SMYD4, SMYD5, SNAI1, SNAI2, SNAI3, SNAI3-AS1,
SNAP23, SNAP25, SNAP25-AS1, SNAP29, SNAP47, SNAP91, SNAPC1, SNAPC2, SNAPC3, SNAPC4, SNAPC5, SNAPIN, SNCA, SNCA-AS1, SNCAIP, SNCAIP-AS3, SNCB, SNCG, SND1, SNED1, SNF8, SNHG1, SNHG10, SNHG11, SNHG12,
SNHG15, SNHG16, SNHG17, SNHG18, SNHG19, SNHG20, SNHG21, SNHG25, SNHG26, SNHG29, SNHG3, SNHG31, SNHG32, SNHG33, SNHG4, SNHG5, SNHG7, SNHG8, SNIP1, SNN, SNORA10, SNORA13, SNORA14B, SNORA16A, SNORA17A,
SNORA17B, SNORA18, SNORA19, SNORA21, SNORA24, SNORA24B, SNORA26, SNORA27, SNORA33, SNORA36A, SNORA38, SNORA3A, SNORA3B, SNORA4, SNORA40, SNORA44, SNORA48, SNORA50C, SNORA51, SNORA52, SNORA53, SNORA54, SNORA57, SNORA5C, SNORA6,
SNORA61, SNORA63, SNORA63B, SNORA64, SNORA65, SNORA66, SNORA67, SNORA68, SNORA69, SNORA70, SNORA70G, SNORA71A, SNORA71D, SNORA71E, SNORA72, SNORA73A, SNORA73B, SNORA74A, SNORA75, SNORA78, SNORA7A, SNORA80B, SNORA80D, SNORA80E, SNORA81,
SNORA84, SNORA9, SNORC, SNORD10, SNORD100, SNORD101, SNORD102, SNORD104, SNORD11, SNORD110, SNORD111, SNORD114-1, SNORD114-2, SNORD117, SNORD118, SNORD12, SNORD12B, SNORD12C, SNORD13, SNORD14A, SNORD14B, SNORD14C, SNORD14D, SNORD15A, SNORD15B,
SNORD16, SNORD17, SNORD18A, SNORD18B, SNORD18C, SNORD19, SNORD19B, SNORD19C, SNORD1A, SNORD1B, SNORD1C, SNORD2, SNORD21, SNORD22, SNORD24, SNORD25, SNORD26, SNORD27, SNORD28, SNORD30, SNORD32A, SNORD33, SNORD34, SNORD35A, SNORD35B,
SNORD36A, SNORD36B, SNORD36C, SNORD37, SNORD38A, SNORD38B, SNORD3D, SNORD42A, SNORD42B, SNORD43, SNORD45A, SNORD45C, SNORD46, SNORD48, SNORD49A, SNORD4A, SNORD4B, SNORD5, SNORD50B, SNORD53, SNORD53B, SNORD54, SNORD55, SNORD56, SNORD57,
SNORD58A, SNORD58B, SNORD59A, SNORD60, SNORD61, SNORD63, SNORD63B, SNORD65, SNORD72, SNORD73A, SNORD83A, SNORD83B, SNORD84, SNORD86, SNORD87, SNORD88A, SNORD88B, SNORD88C, SNORD93, SNORD95, SNORD96A, SNORD97, SNORD99, SNPH, SNRK,
SNRNP200, SNRNP25, SNRNP27, SNRNP35, SNRNP40, SNRNP48, SNRNP70, SNRPA, SNRPA1, SNRPA1-DT, SNRPB, SNRPB2, SNRPC, SNRPD1, SNRPD2, SNRPD3, SNRPE, SNRPF, SNRPF-DT, SNRPG, SNRPN, SNTA1, SNTB1, SNTB2, SNTG1,
SNTG2, SNTG2-AS1, SNU13, SNUPN, SNURF, SNW1, SNX1, SNX10, SNX10-AS1, SNX11, SNX12, SNX13, SNX14, SNX15, SNX16, SNX17, SNX18, SNX19, SNX2, SNX21, SNX22, SNX24, SNX25, SNX27, SNX29,
SNX3, SNX30, SNX30-DT, SNX31, SNX33, SNX4, SNX5, SNX6, SNX7, SNX8, SNX9, SOAT1, SOBP, SOCS1, SOCS2, SOCS2-AS1, SOCS3, SOCS3-DT, SOCS4, SOCS6, SOCS7, SOD1, SOD2, SON, SORBS1,
SORBS3, SORCS1, SORD, SORL1, SORT1, SOS1, SOS2, SOSTDC1, SOWAHA, SOWAHC, SOX1, SOX11, SOX12, SOX13, SOX15, SOX17, SOX18, SOX2, SOX2-OT, SOX21, SOX5, SOX6, SOX8, SOX9, SOX9-AS1,
SP1, SP100, SP110, SP140L, SP2, SP3, SP4, SP5, SP7, SP9, SPA17, SPAAR, SPACA5, SPACA6, SPACA9, SPAG1, SPAG16, SPAG17, SPAG4, SPAG5, SPAG6, SPAG7, SPAG8, SPAG9, SPARC,
SPARCL1, SPART, SPART-AS1, SPAST, SPATA1, SPATA13, SPATA17, SPATA18, SPATA2, SPATA20, SPATA21, SPATA22, SPATA25, SPATA2L, SPATA31F3, SPATA32, SPATA33, SPATA4, SPATA41, SPATA46, SPATA6, SPATA7, SPATC1L, SPATS2, SPATS2L
